# ZNF195 (zinc finger protein 195)

Organism: Homo sapiens
Source: ChEA3 tissue library, prostate
Content: genes co-expressed with the factor in samples of this tissue

Co-expressed genes (300):
MTPAP, DGKE, ZBED5, ZNF644, IMMP1L, USP47, CYP2R1, PIK3C2A, ZNF100, WAC, DDX52, NDUFAF5, IDE, GCNA, DDX10, BCLAF1, DCLRE1C, CALM2P2, ZNF714, POU2F1, PDHX, PUS3, LIN7C, PBRM1, ZNF480,
ZNF286A, ZNG1E, GTPBP10, UEVLD, KLHL23, GPATCH2, HOOK1, UBE3A, ZNF682, ZNF260, RP11-147I3.1, GTF2H1, ZNF28, MED17, SPTY2D1, USP3, ZNF567, NUP50, APOOL, CCAR1, ZNF254, ZNF542P, RRP8, GSPT1, ODR4,
LEO1, RBM41, RP11-313J2.1, LRRC49, SLTM, DENND1B, WDR12, LACTB, AHCTF1, ZNF124, FHIP2A, MAPDA, MAPK8, CCDC62, FAM204A, CEP295, ZNF678, UTP6, ZNF239, SUV39H2, DBT, EXPH5, SVIP, ANKRD22, NKAPD1,
DNM1L, BMS1P11, HNRNPA3P9, ZNF121, SRFBP1, LRRC37A9P, TDG, BAG5, SCYL3, EBAG9P1, LDHAL6A, IKZF5, SDAD1, EHF, CCDC59, DNAJC7, NUDT13, TARS3, MINAR1, VASH2, ZNF3, HEATR1, ZNF468, ZNF597, GCFC2,
ARL14EP, SHTN1, BRCC3, ZMYM4, ZNF430, NAA16, STRBP, CTD-2010I16.1, KBTBD6, IFT88, CTAGE7P, AC104978.1, RSL1D1, CTR9, MTCO1P1, USP7, SEC61A2, ZNF84, MTND1P10, ZNF600, CHRNA10, ZNF583, CEP83, SMNDC1, DNAJC2,
HMGB1P7, LRRC8B, MAN1A2, NBR2, PPP2R2A, ZZZ3, NUCLEOLIN, NSUN3, RP11-326C3.16, ZNF300, METTL15, ZNF830, MXI1, SETDB2, MIX23, RP1-145M24.1, ZNF33B, CSTF3, ERI2, ZNF610, ZSWIM7, AL022345.7, NAA15, ZNF207, KICS2,
PTER, BTBD8, LRRC58, ZNF107, RPS6KA6, ANKEF1, RSRC1, ERCC4, ZNF157, RBBP6, CTD-2381F24.1, FGF22, ASCL2, USP15, TTLL7, RC3H1, TRIM44, TMEM41B, RP11-631M21.7, POLR3K, ZNF829, TEFM, TXNL1, RP11-241F15.1, FBXO3,
MTRNR2L13, ZFAND4, CTD-2006C1.13, KRR1, PRKX, ZNF726, SPATA31A7, ZNF738, SBNO1, ZDHHC23, MTCO3P39, ZNF616, PDS5B, CHIAP2, PRRG4, NIFK, BCCIP, C17orf75, MLH3, TRAF6, MTND3P22, RP11-8L18.2, ICE2, TESMIN, ZNF799,
TRDMT1, ZNF525, SEC23IP, PIGCP1, GNL3, AQR, SPATA7, SNX18P25, TPM3P1, ARID2, DNAJC12, ZNF675, STX3, RP11-732A19.1, ZNF595, RP11-341D18.2, AP000662.9, RP11-797J4.1, ZNF570, SLC30A7, AL356053.1, BP-2189O9.2, FANCF, XPNPEP3, TPP2,
CCDC6, ZNF639, SMARCE1, LINC00328-2P, CDADC1, ZFP30, RAB5CP1, THRB, SUPV3L1, UTP14C, SFXN4, LARP4, CCDC186, LCOR, RPF2, GGPS1, SRP19, USP46, USPL1, FRAT2, CDC73, ZNF708, MPZL3, C11orf58, ABHD18,
UCP3, NSRP1, EMSY, DNAJC28, TRPM7, CFAP97, USP16, ATAD5, ZNF766, RP11-707G14.8, CACYBPP1, XPA, CPEB3, R3HCC1L, MTCO1P48, PIGM, ATOSA, ZC2HC1C, UTP25, IPMK, ZNG1F, PDZD8, MAP3K13, OR6R2P, RP4-566D2.1,
ZNF92, EIF4A2P2, UTP23, PRPF38A, MTCO1P25, RP11-296E7.1, CNST, CLPX, SCAF11, SLC22A2, ZNF320, OR5B21, YPEL5P2, NEBL, RP11-428P16.2, SF3A3P1, MTCO3P42, USP37, RPS6KB1, OR10A5, DCUN1D1, CCDC112, RP11-367H5.8, REEP3, ASAH2
